microRNA set: mmu00350 Tyrosine metabolism
Species: Mus musculus
Database: miEAA, miRWalk Pathways mature

microRNAs (4):
- mmu-miR-122-5p
- mmu-miR-124-3p
- mmu-miR-301b-3p
- mmu-miR-340-5p
